Organism: Danio rerio
Source: Alliance of Genome Resources disease annotations
Evidence codes: IEA electronic annotation

Associated genes (2):
- pmp22a (peripheral myelin protein 22a): implicated via orthology, IEA based on PMP22 (Hsa), Pmp22 (Mmu)
- pmp22b (peripheral myelin protein 22b): implicated via orthology, IEA based on PMP22 (Hsa), Pmp22 (Mmu)

Disease: Charcot-Marie-Tooth disease type 1A
A Charcot-Marie-Tooth disease type 1 that has material basis in duplication of, or mutation in, the gene encoding peripheral myelin protein-22 (PMP22).
Identifier: DOID:0110148
Synonyms: Charcot-Marie-Tooth disease, autosomal dominant, with focally folded myelin sheaths, type 1A; Charcot-Marie-Tooth disease, demyelinating, type 1A; Charcot-Marie-Tooth disease, type 1A, with focally folded myelin sheaths; Charcot Marie Tooth disease, type IA; Charcot Marie Tooth neuropathy, type 1A; CMT1A
Parent terms: is a Charcot-Marie-Tooth disease type 1; is a autosomal dominant disease
